# HSD10 disease, infantile type

Organism: Homo sapiens
Source: GenCC gene-disease validity submissions

Genes (1):
- HSD17B10 (hydroxysteroid 17-beta dehydrogenase 10): supportive (x-linked, Orphanet) PMID:22127393

Identifier: MONDO:0018322
